Pogonomyrmex maricopa: curated Gene Ontology annotations
Source: UniProt-GOA
Evidence codes: EXP inferred from experiment

extracellular region (cellular component, GO:0005576)
- P0DRD5 (Myrmicitoxin(1)-Pm6a): located in, EXP PMID:38110035
- P0DRD3 (Myrmicitoxin(1)-Pm4a): located in, EXP PMID:38110035
- P0DRD6 (Myrmicitoxin(1)-Pm7a): located in, EXP PMID:38110035
- P0DRD1 (Myrmicitoxin(1)-Pm2a): located in, EXP PMID:38110035
- P0DRD0 (Myrmicitoxin(1)-Pm1a): located in, EXP PMID:38110035
- P0DRD4 (Myrmicitoxin(1)-Pm5a): located in, EXP PMID:38110035
- P0DRD2 (Myrmicitoxin(1)-Pm3a): located in, EXP PMID:38110035
